YY1 (part 3 of 4)
Homo sapiens, Harmonizome dataset ENCODE Transcription Factor Targets

YY1 transcription factor. YY1 is a ubiquitously distributed transcription factor belonging to the GLI-Kruppel class of zinc finger proteins. The protein is involved in repressing and activating a diverse number of promoters. YY1 may direct histone deacetylases and histone acetyltransferases to a promoter in order to activate or repress the promoter, thus implicating histone modification in the function of YY1. [provided by RefSeq, Jul 2008] (NCBI Entrez Gene Database, 7528)

Link: http://www.ncbi.nlm.nih.gov/gene/7528
Set type: transcription factor
Association: target gene-transcription factor associations by binding of transcription factor near transcription start site of gene
Measurement: transcription factor DNA-binding by ChIP-seq

Genes, continued:
HS6ST1, HS6ST3, HSBP1, HSBP1L1, HSCB, HSD11B1L, HSD11B2, HSD17B1, HSD17B10, HSD17B11, HSD17B12, HSD17B14, HSD17B3, HSD17B4, HSD17B7, HSD17B7P2, HSD3B7, HSD52, HSDL1, HSDL2, HSF1, HSF2, HSF2BP, HSF4, HSF5,
HSH2D, HSP90AA1, HSP90AB1, HSP90B1, HSPA12A, HSPA13, HSPA14, HSPA1L, HSPA2, HSPA4, HSPA4L, HSPA5, HSPA6, HSPA8, HSPA9, HSPB1, HSPB2, HSPB2-C11orf52, HSPB6, HSPB7, HSPB9, HSPBAP1, HSPBP1, HSPD1, HSPE1,
HSPE1-MOB4, HSPG2, HSPH1, HTATIP2, HTATSF1, HTR1A, HTR1B, HTR1E, HTR2B, HTR3A, HTR3B, HTR3D, HTR4, HTR5A, HTR6, HTR7, HTR7P1, HTRA1, HTRA2, HTRA3, HTT, HTT-AS, HULC, HUNK, HUS1,
HUWE1, HVCN1, HYAL2, HYAL3, HYCC1, HYCC2, HYI, HYKK, HYMAI, HYOU1, HYPK, IAH1, IARS1, IARS2, IBA57, IBTK, ICA1, ICA1L, ICAM1, ICAM2, ICAM3, ICAM4, ICAM5, ICE1, ICE2,
ICMT, ICOSLG, ID1, ID2, ID3, ID4, IDE, IDH1, IDH2, IDH3A, IDH3B, IDH3G, IDI1, IDNK, IDS, IDUA, IER2, IER3, IER3IP1, IER5, IER5L, IFFO1, IFFO2, IFI16, IFI27,
IFI27L1, IFI27L2, IFI30, IFI35, IFI44, IFI6, IFIH1, IFIT1, IFIT2, IFIT3, IFIT5, IFITM1, IFITM2, IFITM3, IFITM5, IFNAR1, IFNAR2, IFNGR1, IFNGR2, IFNLR1, IFRD1, IFRD2, IFT122, IFT140, IFT172,
IFT20, IFT22, IFT25, IFT27, IFT38, IFT43, IFT46, IFT52, IFT57, IFT74, IFT80, IFT81, IFT88, IFTAP, IGBP1, IGDCC3, IGDCC4, IGF1R, IGF2, IGF2-AS, IGF2BP1, IGF2BP2, IGF2BP2-AS1, IGF2BP3, IGF2R,
IGFALS, IGFBP1, IGFBP2, IGFBP3, IGFBP4, IGFBP5, IGFBP6, IGFBPL1, IGFLR1, IGFN1, IGHMBP2, IGSF1, IGSF22, IGSF23, IGSF3, IGSF5, IGSF8, IGSF9, IGSF9B, IHH, IK, IKBIP, IKBKB, IKBKE, IKBKG,
IKZF1, IKZF2, IKZF3, IKZF4, IKZF5, IL10RA, IL10RB, IL11, IL11RA, IL12A, IL12B, IL12RB1, IL13, IL13RA1, IL15, IL15RA, IL17B, IL17C, IL17D, IL17RA, IL17RB, IL17RC, IL17RD, IL17RE, IL18,
IL18BP, IL19, IL1A, IL1RAP, IL20, IL20RA, IL20RB, IL21R, IL22RA1, IL22RA2, IL23A, IL23R, IL24, IL27, IL27RA, IL2RA, IL2RB, IL2RG, IL36B, IL4, IL40, IL4I1, IL4R, IL6, IL6R,
IL6ST, IL7, IL9R, ILDR1, ILDR2, ILF2, ILF3, ILK, ILKAP, ILRUN, IMMP1L, IMMP2L, IMMT, IMP3, IMP4, IMPA1, IMPA2, IMPACT, IMPDH1, IMPDH2, INA, INAFM1, INAVA, INCA1, INCENP,
INF2, ING1, ING2, ING3, ING4, ING5, INHA, INHBB, INHBE, INIP, INKA1, INKA2, INO80, INO80B, INO80B-WBP1, INO80C, INO80D, INO80E, INPP1, INPP4A, INPP4B, INPP5A, INPP5B, INPP5D, INPP5E,
INPP5F, INPP5J, INPP5K, INPPL1, INSC, INSIG1, INSIG2, INSL4, INSM1, INSM2, INSR, INSRR, INSYN2A, INSYN2B, INTS1, INTS10, INTS11, INTS12, INTS13, INTS15, INTS2, INTS3, INTS4, INTS5, INTS6,
INTS6L, INTS7, INTS8, INTS9, INTU, INVS, IP6K1, IP6K2, IPCEF1, IPMK, IPO11, IPO13, IPO4, IPO7, IPO8, IPO9, IPPK, IQCB1, IQCC, IQCE, IQCF1, IQCH, IQCK, IQCN, IQGAP1,
IQGAP2, IQGAP3, IQUB, IRAG1-AS1, IRAG2, IRAK1, IRAK1BP1, IRAK2, IRAK3, IRAK4, IREB2, IRF1, IRF2, IRF2BP1, IRF2BP2, IRF2BPL, IRF3, IRF4, IRF5, IRF6, IRF7, IRF8, IRF9, IRGM, IRGQ,
IRS1, IRS2, IRS4, IRX1, IRX2, IRX2-DT, IRX3, IRX4, IRX5, IRX6, ISCA1, ISCA2, ISCU, ISG15, ISG20, ISG20L2, ISL1, ISL2, ISLR2, ISM1, ISM2, ISOC1, ISOC2, IST1, ISX,
ISY1, ISY1-RAB43, ISYNA1, ITCH, ITFG1, ITFG2, ITGA1, ITGA2, ITGA2B, ITGA3, ITGA4, ITGA5, ITGA6, ITGA9, ITGAL, ITGAV, ITGAX, ITGB1, ITGB1BP1, ITGB2, ITGB3, ITGB3BP, ITGB4, ITGB5, ITGB7,
ITGB8, ITIH1, ITIH3, ITLN1, ITLN2, ITM2A, ITM2B, ITM2C, ITPA, ITPK1, ITPKA, ITPKB, ITPKC, ITPR1, ITPR2, ITPR3, ITPRIP, ITPRIPL1, ITPRIPL2, ITSN1, ITSN2, IVD, IVNS1ABP, IWS1, IZUMO1,
IZUMO2, IZUMO4, JADE1, JADE2, JADE3, JAG1, JAG2, JAGN1, JAK1, JAK2, JAK3, JAKMIP1, JAKMIP2, JAM2, JAM3, JARID2, JAZF1, JAZF1-AS1, JDP2, JHY, JKAMP, JMJD1C, JMJD4, JMJD6, JMJD7,
JMJD7-PLA2G4B, JMJD8, JMY, JOSD1, JOSD2, JPH1, JPH2, JPH3, JPH4, JPT1, JPT2, JPX, JRK, JRKL, JSRP1, JTB, JUN, JUNB, JUND, JUP, KAAG1, KANK1, KANK2, KANK3, KANK4,
KANSL1L, KANSL2, KANSL3, KARS1, KASH5, KAT2A, KAT2B, KAT5, KAT6A, KAT6B, KAT7, KAT8, KATNA1, KATNAL1, KATNB1, KATNBL1, KATNIP, KAZALD1, KAZN, KBTBD11, KBTBD13, KBTBD2, KBTBD3, KBTBD4, KBTBD6,
KBTBD7, KBTBD8, KCMF1, KCNA1, KCNA2, KCNA3, KCNA6, KCNA7, KCNAB2, KCNB1, KCNC1, KCNC2, KCNC3, KCNC4, KCND1, KCND2, KCND3, KCNE1, KCNE2, KCNE3, KCNE4, KCNF1, KCNG1, KCNG3, KCNH1,
KCNH2, KCNH3, KCNH4, KCNH6, KCNH8, KCNIP2, KCNJ10, KCNJ11, KCNJ12, KCNJ2, KCNJ3, KCNJ4, KCNJ5, KCNJ5-AS1, KCNJ6, KCNJ8, KCNK1, KCNK12, KCNK13, KCNK15, KCNK17, KCNK2, KCNK3, KCNK5, KCNK6,
KCNMA1, KCNMB1, KCNMB2, KCNMB3, KCNMB4, KCNN2, KCNN3, KCNN4, KCNQ1, KCNQ1OT1, KCNQ2, KCNQ3, KCNQ4, KCNQ5, KCNRG, KCNS1, KCNS2, KCNS3, KCNT1, KCNT2, KCTD10, KCTD11, KCTD12, KCTD13, KCTD14,
KCTD15, KCTD16, KCTD17, KCTD18, KCTD19, KCTD2, KCTD20, KCTD21, KCTD3, KCTD5, KCTD6, KCTD7, KCTD8, KCTD9, KDELR1, KDELR2, KDELR3, KDF1, KDM1A, KDM1B, KDM2A, KDM2B, KDM3A, KDM3B, KDM4A,
KDM4B, KDM4C, KDM4D, KDM5A, KDM5B, KDM5C, KDM5D, KDM6A, KDM6B, KDM7A, KDM8, KDSR, KEAP1, KEL, KGD4, KHDC1, KHDC1L, KHDC4, KHDRBS1, KHDRBS2, KHDRBS3, KHK, KHNYN, KHSRP, KIAA0040,
KIAA0232, KIAA0319, KIAA0319L, KIAA0513, KIAA0586, KIAA0753, KIAA0825, KIAA0930, KIAA1143, KIAA1191, KIAA1328, KIAA1549, KIAA1549L, KIAA1586, KIAA1614, KIAA1671, KIAA1958, KIAA2013, KICS2, KIDINS220, KIF11, KIF12, KIF13A, KIF13B, KIF14,
KIF15, KIF16B, KIF17, KIF18A, KIF18B, KIF1A, KIF1B, KIF1C, KIF20A, KIF20B, KIF21A, KIF21B, KIF22, KIF23, KIF24, KIF25, KIF26A, KIF26B, KIF27, KIF2A, KIF2C, KIF3A, KIF3B, KIF3C, KIF4A,
KIF5A, KIF5B, KIF5C, KIF6, KIF7, KIF9, KIFAP3, KIFBP, KIFC2, KIFC3, KIN, KIRREL1, KIRREL3-AS3, KISS1R, KIT, KITLG, KIZ, KL, KLC1, KLC2, KLC3, KLC4, KLF1, KLF10, KLF11,
KLF12, KLF13, KLF14, KLF15, KLF16, KLF2, KLF3, KLF4, KLF5, KLF6, KLF7, KLF9, KLHDC1, KLHDC10, KLHDC2, KLHDC3, KLHDC4, KLHDC7A, KLHDC8A, KLHDC8B, KLHDC9, KLHL10, KLHL11, KLHL12, KLHL13,
KLHL15, KLHL17, KLHL18, KLHL2, KLHL20, KLHL21, KLHL22, KLHL23, KLHL24, KLHL25, KLHL26, KLHL27, KLHL28, KLHL29, KLHL3, KLHL30, KLHL32, KLHL36, KLHL42, KLHL5, KLHL6, KLHL7, KLHL8, KLHL9, KLK1,
KLK10, KLK13, KLK4, KLK6, KLK8, KLKP1, KLLN, KLRC2, KLRC4, KLRC4-KLRK1, KLRG2, KMO, KMT2A, KMT2C, KMT2D, KMT2E, KNCN, KNL1, KNOP1, KNSTRN, KNTC1, KPNA1, KPNA2, KPNA3, KPNA4,
KPNA5, KPNA6, KPNB1, KPTN, KRABD3, KRABD4, KRAS, KRCC1, KREMEN1, KREMEN2, KRI1, KRIT1, KRR1, KRT10, KRT18, KRT19, KRT222, KRT3, KRT7, KRT8, KRT80, KRTAP10-6, KRTAP13-3, KRTAP2-4, KRTAP21-3,
KRTAP5-10, KRTAP5-2, KRTAP5-5, KRTCAP2, KRTCAP3, KSR1, KSR2, KTI12, KTN1, KTN1-AS1, KXD1, KY, KYAT1, KYAT3, KYNU, L1CAM, L1TD1, L2HGDH, L3HYPDH, L3MBTL1, L3MBTL2, L3MBTL3, L3MBTL4, LACC1, LACTB,
LACTB2, LAD1, LAG3, LAGE3, LAMA1, LAMA2, LAMA3, LAMA5, LAMB1, LAMB2, LAMB3, LAMC1, LAMC2, LAMC3, LAMP1, LAMP2, LAMP3, LAMTOR1, LAMTOR2, LAMTOR3, LAMTOR4, LAMTOR5, LANCL1, LANCL2, LANCL3,
LAP3, LAPTM4A, LAPTM4B, LAPTM5, LARGE1, LARGE2, LARP1, LARP1B, LARP4, LARP6, LARP7, LARS1, LARS2, LAS1L, LASP1, LAT2, LATS1, LATS2, LAX1, LBH, LBR, LBX2, LCA5, LCA5L, LCAT,
LCE1F, LCK, LCLAT1, LCMT1, LCMT2, LCN15, LCN2, LCN8, LCOR, LCORL, LCP1, LCP2, LDAH, LDB1, LDHA, LDHB, LDHC, LDHD, LDLR, LDLRAD2, LDLRAD3, LDLRAD4, LDLRAP1, LDOC1, LECT2,
LEF1, LEKR1, LEMD2, LEMD3, LENG1, LENG8, LENG9, LEO1, LEPR, LEPROT, LEPROTL1, LETM1, LETM2, LETMD1, LFNG, LGALS1, LGALS12, LGALS14, LGALS17A, LGALS3, LGALS3BP, LGALS8-AS1, LGALS9, LGALSL, LGI2,
LGI4, LGMN, LGR4, LGR5, LGR6, LHB, LHCGR, LHFPL1, LHFPL2, LHFPL4, LHFPL5, LHFPL6, LHPP, LHX1, LHX2, LHX4, LHX9, LIAS, LIAT1, LIF, LIG1, LIG3, LIG4, LILRB1, LILRB4,
LILRP2, LIM2, LIMA1, LIMCH1, LIMD1, LIMD2, LIME1, LIMK1, LIMK2, LIMS1, LIN28A, LIN28B, LIN37, LIN52, LIN54, LIN7A, LIN7B, LIN7C, LIN9, LINC00028, LINC00092, LINC00102, LINC00111, LINC00112, LINC00115,
LINC00160, LINC00173, LINC00189, LINC00200, LINC00221, LINC00226, LINC00229, LINC00235, LINC00239, LINC00240, LINC00261, LINC00265, LINC00273, LINC00304, LINC00309, LINC00313, LINC00324, LINC00327, LINC00336, LINC00339, LINC00426, LINC00460, LINC00466, LINC00467, LINC00471,
LINC00472, LINC00473, LINC00474, LINC00475, LINC00479, LINC00482, LINC00485, LINC00486, LINC00494, LINC00511, LINC00515, LINC00525, LINC00526, LINC00574, LINC00612, LINC00652, LINC00862, LINC01011, LINC01194, LINC01465, LINC01547, LINC01551, LINC01553, LINC01587, LINC01588,
LINC01600, LINC01621, LINC01816, LINC01963, LINC02210, LINC02381, LINC02389, LINC02693, LINC02694, LINC02716, LINC02817, LINC02870, LINC02872, LINC02875, LINC02897, LINC02908, LINC02909, LINC02913, LINC03033, LINC03040, LINC03042, LINGO1, LINS1, LIPA, LIPC,
LIPG, LIPT1, LIPT2, LITAF, LIX1, LIX1L, LKAAEAR1, LLGL1, LLGL2, LLPH, LMAN1, LMAN2, LMAN2L, LMBR1, LMBR1L, LMBRD1, LMBRD2, LMCD1, LMF2, LMLN, LMNA, LMNB1, LMNB2, LMNTD1, LMNTD2,
LMO1, LMO2, LMO4, LMO7, LMOD1, LMTK1, LMTK2, LMTK3, LMX1A, LMX1B, LNP1, LNPEP, LNPK, LNX1, LNX2, LOC100093631, LOC100126784, LOC100128076, LOC100128164, LOC100128288, LOC100128398, LOC100128531, LOC100128573, LOC100128682, LOC100129046,
LOC100129083, LOC100129138, LOC100129345, LOC100129361, LOC100129518, LOC100129620, LOC100129917, LOC100130093, LOC100130238, LOC100130298, LOC100130417, LOC100130451, LOC100130691, LOC100130700, LOC100130899, LOC100130950, LOC100130987, LOC100130992, LOC100131289, LOC100131347, LOC100131496, LOC100131564, LOC100131655, LOC100131691, LOC100132077,
LOC100132111, LOC100132215, LOC100132352, LOC100132356, LOC100132891, LOC100133091, LOC100133286, LOC100133315, LOC100134368, LOC100134868, LOC100190940, LOC100192426, LOC100240735, LOC100268168, LOC100270746, LOC100270804, LOC100272217, LOC100287015, LOC100287036, LOC100287042, LOC100287846, LOC100287944, LOC100288069, LOC100288181, LOC100288748,
LOC100288778, LOC100288842, LOC100288846, LOC100288911, LOC100288974, LOC100289230, LOC100289361, LOC100289495, LOC100289511, LOC100289561, LOC100294362, LOC100379224, LOC100499194, LOC100499484, LOC100499489, LOC100505478, LOC100505549, LOC100505622, LOC100505658, LOC100505666, LOC100505715, LOC100505782, LOC100505795, LOC100506023, LOC100506083,
LOC100506172, LOC100506178, LOC100506207, LOC100506368, LOC100506388, LOC100506469, LOC100506713, LOC100506746, LOC100506801, LOC100506804, LOC100506844, LOC100506895, LOC100506990, LOC100507053, LOC100507156, LOC100507194, LOC100507217, LOC100507250, LOC100507346, LOC100507373, LOC100507377, LOC100507389, LOC100507462, LOC100507501, LOC100507557,
LOC100507564, LOC100507577, LOC100507600, LOC100507634, LOC100630918, LOC100630923, LOC113230, LOC143666, LOC145783, LOC146513, LOC148413, LOC148696, LOC148709, LOC150776, LOC150935, LOC151174, LOC152225, LOC153684, LOC154761, LOC155060, LOC200772, LOC202181, LOC220729, LOC256880, LOC257396,
LOC283194, LOC283332, LOC283335, LOC283693, LOC283710, LOC283731, LOC283856, LOC283922, LOC284009, LOC284023, LOC284080, LOC284632, LOC284648, LOC284837, LOC284865, LOC284950, LOC285074, LOC285484, LOC285626, LOC285629, LOC285740, LOC285847, LOC285889, LOC286059, LOC286189,
LOC286190, LOC286238, LOC286367, LOC339529, LOC339593, LOC339803, LOC339807, LOC339874, LOC344967, LOC374443, LOC388242, LOC388553, LOC389247, LOC389705, LOC389765, LOC391322, LOC392232, LOC399715, LOC399815, LOC400548, LOC400655, LOC400927, LOC400940, LOC400958, LOC401052,
LOC401463, LOC439994, LOC440028, LOC440117, LOC440173, LOC440434, LOC440600, LOC440700, LOC440896, LOC441204, LOC441242, LOC441601, LOC441666, LOC442497, LOC554206, LOC554223, LOC613038, LOC63930, LOC641746, LOC642236, LOC642361, LOC642846, LOC642852, LOC643339, LOC643387,
LOC643542, LOC643770, LOC643923, LOC644145, LOC644656, LOC644961, LOC645166, LOC645513, LOC646626, LOC646762, LOC646862, LOC646903, LOC646938, LOC647323, LOC648691, LOC648987, LOC649330, LOC652276, LOC653486, LOC653653, LOC653712, LOC654342, LOC727710, LOC728024, LOC728084,
LOC728175, LOC728323, LOC728392, LOC728554, LOC728613, LOC728730, LOC728739, LOC728743, LOC728752, LOC728819, LOC729506, LOC729609, LOC729737, LOC729911, LOC729966, LOC729970, LOC730101, LOC730102, LOC730668, LOC81691, LOC90246, LOC91450, LOC93622, LOH12CR2, LONP1,
LONP2, LONRF1, LONRF2, LONRF3, LOX, LOXHD1, LOXL1, LOXL2, LOXL3, LOXL4, LPA, LPAR1, LPAR2, LPAR3, LPAR5, LPCAT1, LPCAT2, LPCAT3, LPCAT4, LPGAT1, LPIN1, LPIN2, LPIN3, LPL, LPP,
LPP-AS2, LPXN, LRAT, LRATD1, LRATD2, LRBA, LRCH1, LRCH2, LRCH3, LRCH4, LRFN2, LRFN3, LRFN4, LRFN5, LRG1, LRGUK, LRIF1, LRIG1, LRIG2, LRIG3, LRP1, LRP10, LRP11, LRP12, LRP1B,
LRP2, LRP2BP, LRP3, LRP4, LRP5, LRP6, LRP8, LRPAP1, LRPPRC, LRR1, LRRC1, LRRC10, LRRC10B, LRRC14, LRRC15, LRRC2, LRRC20, LRRC23, LRRC24, LRRC26, LRRC27, LRRC28, LRRC3, LRRC32, LRRC34,
LRRC36, LRRC37A3, LRRC37BP1, LRRC3C, LRRC4, LRRC40, LRRC41, LRRC42, LRRC43, LRRC45, LRRC46, LRRC47, LRRC49, LRRC4B, LRRC4C, LRRC52, LRRC56, LRRC57, LRRC58, LRRC59, LRRC61, LRRC71, LRRC73, LRRC75B, LRRC8A,
LRRC8B, LRRC8C, LRRC8C-DT, LRRC8D, LRRC8E, LRRCC1, LRRFIP1, LRRFIP2, LRRIQ1, LRRIQ3, LRRIQ4, LRRK1, LRRK2, LRRN1, LRRN2, LRRN3, LRRN4, LRRTM2, LRRTM3, LRSAM1, LRTOMT, LRWD1, LSG1, LSM1, LSM10,
LSM11, LSM12, LSM14A, LSM14B, LSM3, LSM4, LSM5, LSM6, LSM7, LSP1, LSR, LSS, LTA4H, LTAP1, LTB4R, LTB4R2, LTBP1, LTBP2, LTBP3, LTBP4, LTBR, LTK, LTN1, LTO1, LTV1,
LUC7L, LUC7L2, LUC7L3, LURAP1, LURAP1L, LUZP1, LUZP2, LUZP4, LUZP6, LXN, LY6E, LY6E-DT, LY6K, LY6S-AS1, LY75, LY75-CD302, LY86, LY9, LYAR, LYL1, LYN, LYNX1, LYPD6, LYPD6B, LYPLA1,
LYPLA2, LYPLAL1, LYRM1, LYRM2, LYRM4, LYRM7, LYRM9, LYSMD1, LYSMD2, LYSMD3, LYSMD4, LYST, LYZ, LYZL4, LYZL6, LZIC, LZTFL1, LZTR1, LZTS2, LZTS3, M1AP, M6PR, MAB21L1, MAB21L2, MAB21L4,
MACC1, MACF1, MACIR, MACROD1, MACROD2, MACROD2-AS1, MACROH2A1, MACROH2A2, MAD1L1, MAD2L1, MAD2L1BP, MAD2L2, MADCAM1, MADD, MAEA, MAF, MAF1, MAFA, MAFB, MAFF, MAFG, MAFG-AS1, MAFK, MAGEA12, MAGEA8,
MAGEB2, MAGEC1, MAGEC2, MAGED1, MAGED2, MAGEF1, MAGEH1, MAGI1, MAGI2, MAGI2-AS3, MAGI3, MAGIX, MAGOH, MAGOHB, MAGT1, MAIP1, MAK, MAK16, MAL, MAL2, MALAT1, MALL, MALSU1, MALT1, MAMDC2,
MAMDC4, MAML1, MAML2, MAML3, MAMLD1, MAMSTR, MAN1A1, MAN1A2, MAN1B1, MAN1C1, MAN2A1, MAN2A2, MAN2B1, MAN2B2, MAN2C1, MANBA, MANBAL, MANEA, MANEAL, MANF, MANSC1, MAOA, MAOB, MAP10, MAP1A,
MAP1B, MAP1LC3B, MAP1LC3B2, MAP1LC3C, MAP1S, MAP2, MAP2K1, MAP2K2, MAP2K3, MAP2K4, MAP2K5, MAP2K6, MAP2K7, MAP3K1, MAP3K10, MAP3K11, MAP3K12, MAP3K13, MAP3K14, MAP3K21, MAP3K3, MAP3K4, MAP3K5, MAP3K6, MAP3K7,
MAP3K7CL, MAP3K8, MAP3K9, MAP4, MAP4K1, MAP4K2, MAP4K3, MAP4K4, MAP4K5, MAP6, MAP6D1, MAP7, MAP7D1, MAP9, MAPDA, MAPK1, MAPK11, MAPK12, MAPK13, MAPK14, MAPK15, MAPK1IP1L, MAPK3, MAPK6, MAPK7,
MAPK8IP1, MAPK8IP2, MAPK8IP3, MAPK9, MAPKAP1, MAPKAPK2, MAPKAPK3, MAPKAPK5, MAPKAPK5-AS1, MAPKBP1, MAPRE1, MAPRE2, MAPRE3, MAPT, MARCHF1, MARCHF10, MARCHF11, MARCHF2, MARCHF3, MARCHF4, MARCHF5, MARCHF6, MARCHF7, MARCHF8, MARCHF9,
MARCKS, MARCKSL1, MARF1, MARK1, MARK2, MARK3, MARK4, MARS1, MARS2, MARVELD1, MARVELD2, MARVELD3, MASP2, MAST1, MAST2, MAST3, MAST4, MASTL, MAT2A, MAT2B, MATCAP1, MATCAP2, MATN1, MATN2, MATN3,
MATN4, MATR3, MAU2, MAVS, MAX, MAZ, MB, MB21D2, MBD1, MBD2, MBD3, MBD4, MBD5, MBD6, MBIP, MBLAC1, MBLAC2, MBNL1, MBNL2, MBNL3, MBOAT1, MBOAT2, MBOAT4, MBOAT7, MBP,
MBTD1, MBTPS1, MBTPS2, MC1R, MC3R, MC5R, MCAM, MCAT, MCC, MCCC1, MCCC2, MCCD1, MCEE, MCF2L, MCF2L-AS1, MCF2L2, MCFD2, MCIDAS, MCL1, MCM10, MCM2, MCM3, MCM3AP, MCM3AP-AS1, MCM4,
MCM5, MCM6, MCM7, MCM8, MCMBP, MCMDC2, MCOLN1, MCOLN2, MCOLN3, MCPH1, MCRIP1, MCRIP2, MCRS1, MCTP1, MCTS1, MCTS2, MCU, MCUB, MCUR1, MDC1, MDFI, MDFIC, MDGA1, MDGA2, MDH1,
MDH1B, MDH2, MDK, MDM2, MDM4, MDN1, MDP1, ME1, ME2, ME3, MEA1, MEAF6, MECOM, MECP2, MECR, MED1, MED10, MED11, MED12, MED12L, MED13, MED13L, MED14, MED15, MED16,
MED17, MED18, MED19, MED20, MED21, MED22, MED23, MED24, MED25, MED26, MED27, MED28, MED29, MED30, MED31, MED4, MED6, MED7, MED8, MED9, MEF2A, MEF2B, MEF2D, MEGF10, MEGF11,
MEGF8, MEGF9, MEI1, MEIG1, MEIOB, MEIS1, MEIS2, MELK, MELTF, MELTF-AS1, MEMO1, MEN1, MEOX1, MEOX2, MEPCE, MEPE, MERTK, MESD, MESP1, MESP2, MEST, MESTIT1, MET, METAP1, METAP1D,
METAP2, METRN, METRNL, METTL1, METTL13, METTL14, METTL15, METTL16, METTL17, METTL18, METTL21A, METTL22, METTL23, METTL25, METTL26, METTL2A, METTL2B, METTL3, METTL4, METTL5, METTL6, METTL8, METTL9, MEX3A, MEX3B,
MEX3C, MEX3D, MFAP1, MFAP2, MFAP3, MFAP3L, MFAP4, MFF, MFGE8, MFHAS1, MFN1, MFN2, MFNG, MFSD1, MFSD11, MFSD12, MFSD2A, MFSD2B, MFSD6, MFSD6L, MFSD8, MGA, MGARP, MGAT1, MGAT2,
MGAT3, MGAT4A, MGAT4B, MGAT5, MGAT5B, MGC12916, MGC16275, MGC27382, MGC2889, MGC45800, MGC72080, MGLL, MGME1, MGMT, MGP, MGRN1, MGST1, MGST2, MGST3, MIA, MIA-RAB4B, MIA2, MIA3, MIB1, MIB2,
MICAL1, MICAL2, MICAL3, MICALL1, MICALL2, MICOS10, MICOS10-NBL1, MICOS13, MICU1, MICU2, MICU3, MID1IP1, MIDEAS, MIDN, MIEF1, MIEF2, MIEN1, MIER1, MIER2, MIER3, MIF, MIF4GD, MIGA1, MIGA2, MIIP,
MIMS1, MIMS2, MIMT1, MINDY1, MINDY2, MINDY3, MINDY4, MINK1, MINPP1, MIOS, MIOX, MIPEP, MIPOL1, MIR1-1, MIR100HG, MIR10A, MIR1179, MIR1181, MIR1184-1, MIR1184-2, MIR1184-3, MIR1204, MIR1205, MIR1207, MIR1224,
MIR1225, MIR1226, MIR1227, MIR1229, MIR1238, MIR124-1, MIR124-2, MIR124-3, MIR1245A, MIR1245B, MIR1247, MIR1248, MIR1253, MIR1258, MIR125A, MIR125B1, MIR126, MIR1260B, MIR1265, MIR1281, MIR1282, MIR1284, MIR1286, MIR129-1, MIR129-2,
MIR1292, MIR1293, MIR1306, MIR1307, MIR130A, MIR130B, MIR132, MIR1322, MIR133A2, MIR135B, MIR137, MIR138-1, MIR138-2, MIR141, MIR142, MIR143, MIR144, MIR145, MIR1468, MIR1469, MIR146B, MIR1470, MIR1471, MIR148A, MIR148B,
MIR152, MIR153-1, MIR1538, MIR1539, MIR155, MIR155HG, MIR17, MIR17HG, MIR181A1, MIR181A2HG, MIR181B1, MIR181C, MIR182, MIR184, MIR18A, MIR1908, MIR191, MIR1914, MIR1915, MIR1915HG, MIR193A, MIR193B, MIR195, MIR196A1, MIR196B,
MIR199A2, MIR199B, MIR19A, MIR19B1, MIR200A, MIR200B, MIR200C, MIR202, MIR203A, MIR203B, MIR205, MIR205HG, MIR20A, MIR21, MIR210, MIR210HG, MIR2110, MIR2116, MIR212, MIR22, MIR2276, MIR2277, MIR22HG, MIR2392, MIR23A,
MIR23AHG, MIR24-2, MIR25, MIR2682, MIR26A1, MIR27A, MIR2861, MIR29A, MIR29B1, MIR301B, MIR302A, MIR302B, MIR302C, MIR302D, MIR30A, MIR3124, MIR3128, MIR3131, MIR3134, MIR3142, MIR3143, MIR3146, MIR3148, MIR3150A, MIR3150B,
MIR3153, MIR3154, MIR3155A, MIR3155B, MIR3157, MIR3158-1, MIR3158-2, MIR3165, MIR3167, MIR3175, MIR3176, MIR3178, MIR3180-3, MIR3180-4, MIR3180-5, MIR3184, MIR3185, MIR3187, MIR3188, MIR3189, MIR3190, MIR3191, MIR3193, MIR3197, MIR3198-2,
MIR3199-1, MIR3199-2, MIR31HG, MIR3202-1, MIR3202-2, MIR320A, MIR320B1, MIR320B2, MIR320C2, MIR330, MIR339, MIR33B, MIR345, MIR34B, MIR34C, MIR3529, MIR3609, MIR3610, MIR3613, MIR3615, MIR3618, MIR3621, MIR3622A, MIR3622B, MIR3648-1,
MIR3649, MIR3650, MIR3651, MIR3652, MIR3654, MIR3655, MIR3656, MIR365A, MIR3660, MIR3661, MIR3663, MIR3665, MIR3667HG, MIR367, MIR3675, MIR3677, MIR3678, MIR3680-1, MIR3684, MIR3687-1, MIR371A, MIR371B, MIR372, MIR373, MIR375,
MIR378D2, MIR3912, MIR3913-1, MIR3913-2, MIR3917, MIR3918, MIR3925, MIR3928, MIR3936HG, MIR3939, MIR3944, MIR3960, MIR3975, MIR423, MIR424, MIR425, MIR4252, MIR4253, MIR4257, MIR4258, MIR4274, MIR4279, MIR4280, MIR4281, MIR4285,
MIR4287, MIR4289, MIR429, MIR4308, MIR4309, MIR4313, MIR4317, MIR4322, MIR4323, MIR4420, MIR4426, MIR4429, MIR4434, MIR4435-1, MIR4435-2, MIR4437, MIR4439, MIR4442, MIR4443, MIR4449, MIR4453, MIR4453HG, MIR4461, MIR4462, MIR4466,
MIR4469, MIR4470, MIR4471, MIR4472-2, MIR4478, MIR4479, MIR4482, MIR4483, MIR4485, MIR4488, MIR4489, MIR4492, MIR4493, MIR449A, MIR449B, MIR449C, MIR4500HG, MIR4505, MIR4510, MIR4513, MIR4515, MIR4518, MIR4519, MIR451A, MIR451B,
MIR4520-1, MIR4520-2, MIR4521, MIR4522, MIR4523, MIR4526, MIR4529, MIR4530, MIR4531, MIR4536-1, MIR4634, MIR4638, MIR4645, MIR4646, MIR4647, MIR4649, MIR4651, MIR4652, MIR4653, MIR4655, MIR4658, MIR4659A, MIR4659B, MIR4664, MIR4665,
MIR4666A, MIR4669, MIR4672, MIR4673, MIR4674, MIR4678, MIR4683, MIR4684, MIR4687, MIR4690, MIR4692, MIR4695, MIR4697, MIR4698, MIR4706, MIR4707, MIR4708, MIR4710, MIR4711, MIR4712, MIR4714, MIR4715, MIR4716, MIR4724, MIR4727,
MIR4729, MIR4732, MIR4733, MIR4734, MIR4736, MIR4738, MIR4739, MIR4740, MIR4741, MIR4750, MIR4751, MIR4754, MIR4756, MIR4757, MIR4761, MIR4767, MIR4777, MIR4779, MIR4781, MIR4784, MIR4785, MIR4792, MIR4795, MIR4799, MIR4801,
MIR483, MIR484, MIR497, MIR497HG, MIR503, MIR548C, MIR548J, MIR548W, MIR548Z, MIR554, MIR563, MIR564, MIR567, MIR574, MIR583, MIR589, MIR591, MIR611, MIR612, MIR613, MIR614, MIR615, MIR618, MIR620, MIR623,
MIR629, MIR632, MIR635, MIR636, MIR638, MIR639, MIR641, MIR646HG, MIR647, MIR648, MIR658, MIR659, MIR661, MIR662, MIR663A, MIR663B, MIR675, MIR7-2, MIR7-3, MIR7-3HG, MIR708, MIR718, MIR759, MIR760, MIR762,
MIR766, MIR769, MIR770, MIR885, MIR9-1, MIR9-2HG, MIR9-3, MIR92B, MIR93, MIR933, MIR935, MIR936, MIR939, MIR99AHG, MIR99B, MIRLET7A2, MIRLET7BHG, MIRLET7E, MIRLET7I, MIS12, MIS18A, MIS18BP1, MISO1, MISP, MITD1,
MITF, MIX23, MIXL1, MKI67, MKKS, MKLN1, MKNK1, MKNK2, MKRN1, MKRN2, MKRN3, MKRN9P, MKS1, MKX, MLEC, MLF1, MLF2, MLH1, MLH3, MLKL, MLLT1, MLLT10, MLLT11, MLLT3, MLLT6,
MLNR, MLPH, MLST8, MLX, MLXIP, MLXIPL, MLYCD, MMAA, MMAB, MMACHC, MMADHC, MMD, MME, MMGT1, MMP11, MMP14, MMP15, MMP16, MMP17, MMP2, MMP23B, MMP24, MMP25, MMRN2, MMS19,
MMS22L, MMUT, MN1, MNAT1, MND1, MNDA, MNS1, MNT, MNX1, MOAP1, MOB1A, MOB1B, MOB2, MOB3A, MOB3B, MOB3C, MOB4, MOCOS, MOCS1, MOCS2, MOCS3, MOGAT1, MOGAT3, MOGS, MOK
